# Oxprenolol

Organism: Homo sapiens
Source: Harmonizome dataset CTD Gene-Chemical Interactions
Set type: chemical
Association: gene-chemical associations by manual literature curation
Measurement: association by literature curation

Genes (7):
- ADRB1 (adrenoceptor beta 1)
- ADRB2 (adrenoceptor beta 2)
- ADRB3 (adrenoceptor beta 3)
- AVP (arginine vasopressin)
- MAPK1 (mitogen-activated protein kinase 1)
- MAPK3 (mitogen-activated protein kinase 3)
- REN (renin)

Link: http://ctdbase.org/detail.go?type=chem&acc=D010096
